Organism: Homo sapiens
Source: Probes & Drugs

Targets (4):
- MEN1 (menin 1): biochemical pActivity 4.6
- TGR: biochemical pActivity 5.0
- KMT2A (lysine methyltransferase 2A): biochemical pActivity 4.6
- FTL (ferritin light chain): biochemical pActivity 4.5

Compound: PD069653
